# acetylserotonin O-methyltransferase activity

Organism: Danio rerio
Source: Gene Ontology annotations
Aspect: molecular function
Evidence codes: IBA biological aspect of ancestor; IEA electronic annotation

Catalysis of the reaction: S-adenosyl-L-methionine + N-acetylserotonin = S-adenosyl-L-homocysteine + melatonin. Melatonin is also known as N-acetyl-5-methoxytryptamine.

Genes annotated directly (1):
- asmt (acetylserotonin O-methyltransferase): enables, IEA; IBA

Identifier: GO:0017096
Parent terms: is a O-methyltransferase activity; is a S-adenosylmethionine-dependent methyltransferase activity
